# T-B+NK+ severe combined immunodeficiency due to LAT deficiency

Organism: Homo sapiens
Source: Orphanet rare diseases and associated genes

A rare severe combined immunodeficiency characterized by T-cell lymphopenia and absent T-cell proliferative responses, and normal B-cell and natural killer cell counts. Patients present in the first months of life with severe recurrent infections, failure to thrive, hematologic autoimmune disorders, and/or lymphoproliferation with splenomegaly.

Associated genes (1):
- LAT (linker for activation of T cells): disease-causing germline mutation(s), PMID:27522155

Identifier: ORPHA:504523
Parent terms: is a T-B+NK+ severe combined immunodeficiency; is a T-B+ severe combined immunodeficiency
